Gene list: cyt
Species: Homo sapiens
Database: Harmonizome dataset GeneRIF Biological Term Annotations
Set type: biological term
Association: gene-biological term associations from literature-supported statements describing functions of genes
Measurement: association by literature curation

Genes (14):
MT-CYB, LRG1, DIABLO, BAX, CYB561, CUL9, CYBA, NCF1, CYB5A, FAS, CYCS, CYC1, ATP5IF1, BAK1
